FOXJ2 (forkhead box J2)
Homo sapiens, ChEA3 tissue library, fibroblast

Content: genes co-expressed with the factor in samples of this tissue

Co-expressed genes (300):
PACS1, ATN1, SKI, BCL9L, TGOLN2, CIZ1, TIMP2, RIPOR1, PRKACA, PATL1, IQSEC1, TNS1, ARHGAP23, MAP4, CIC, ANKRD52, SRCAP, ZMIZ1, MEF2D, KIRREL1, NCOR2, DVL3, PPARD, BACE1, SEC16A,
SELENON, PPP1R18, CLSTN1, DLGAP4, ELF4, SAMD4B, WIZ, RIN3, CDC42EP1, MGRN1, RAB11FIP5, GNB1, ERF, NDST1, CAMTA2, TFE3, LASP1, FBRS, SLC9A1, ARHGDIA, WASF2, MAPKAPK2, HNRNPUL2-BSCL2, AGPAT3, CDC42BPB,
ATXN2L, ZHX3, MYOF, TMEM214, MLLT1, EHD2, HDAC7, SF1, RAI1, SSC5D, TMEM131, WNK1, POLR2A, BGN, CTDNEP1, RELA, WIPF1, WDTC1, PTPN23, SORBS3, MARCHF4, SLC7A1, CTDSP2, UBE2Z, NFIX,
DLST, SYDE1, CCN1, MSN, COL1A1, MAP7D1, ZNF865, PIEZO1, GLIS2, MAST2, CRTC2, MYO1C, NLGN2, PIP5K1C, TESK1, TRIM8, ZDHHC5, PLBD2, ATF6B, TNRC18, ZDHHC8, RAPGEF1, MINK1, ATP2A2, CAVIN1,
PPDPF, TEAD1, GNB2, ACTN4, TGFB1, SYVN1, MED15, ARHGAP35, FURIN, RASA3, TRAM2, PXN, MYO9B, SERTAD2, ZNF384, CYTH3, ABCA2, MTCL2, TMEM184B, ABL1, FN1, CREB3L2, MICAL2, GNA11, SLC41A1,
PEA15, KDM2A, CREBBP, RPTOR, GBF1, EHBP1L1, COL5A1, GPR107, MARVELD1, CHST3, INF2, MARF1, HSPG2, PTPN21, C11orf68, PPP6R1, NAV1, SRPRA, TLN1, FAM120A, SCAF1, FKBP10, YAP1, ABR, FLNC,
LRP1, HNRNPUL2, PAK2, ZFAND3, PCDHGC3, COL1A2, ADAMTS2, ZYX, RUNX1, SRC, RPS6KA4, ALDH1L2, SRRM2, MYH9, MPRIP, MMP2, SIRPA, ATRN, MICALL1, MAMLD1, POM121C, CEP170B, PRRC2A, RP11-1166P10.1, PCNX3,
GANAB, ATF7, TBC1D10B, ELK1, UBAP2L, CTIF, BRPF3, RAB5B, PLXNB2, IQGAP1, AP2A1, AP2A2, ATP2B4, RUSC2, TMEM127, NID1, CERCAM, INPPL1, PTMS, RAVER1, ADD1, SCARF2, PRR12, BET1L, CREB3L1,
KMT2D, CTSZ, PPP1R9B, LOXL2, ANTXR1, PLEKHM2, NFIC, GNAI2, GRINA, BAHCC1, LAMB2, LMF2, ERGIC1, EVC, CTDSP1, PI4KA, ZMIZ2, CD248, TFDP1, SETD7, NOTCH2, ZBTB4, MGAT4B, ZFP41, STIM1,
SLC38A12, PARVA, PCDHGA12, KANK2, KLF16, ARHGEF17, PLEC, ARHGAP21, ZBTB47, FAM168B, PLXND1, ADGRE5, GNAS, SEC14L1, MRTFA, NFE2L1, MMP14, AEBP1, MRC2, PCBP2, RGMB, CLIP3, COL6A2, GALNT10, XPO6,
FLNA, COL6A1, NUMBL, CLPTM1, NCOA6, RAB5C, MAP1S, MYADM, LTBP2, PRPF8, TEX261, TATDN2, FHIP2B, CNOT12, ADGRA2, EML3, RARA, VASN, PICALM, LOX, ANO6, ATP8B2, LAMC1, RAB11FIP3, MSL1,
GSK3A, PTPRM, NIBAN2, SEC61A1, P4HB, RXRB, SLC38A10, PIK3R2, FGFRL1, PRKCSH, EIF4G1, MLLT6, LRP10, GDI1, NUCB1, ADAM12, CPSF7, CITED2, SEC24D, LAMP1, ZNF318, PDGFRB, RERE, CANT1, FOSL2
